GO term: nucleotide transmembrane transport
Species: Schizosaccharomyces pombe
Database: Gene Ontology annotations
Description: The directed movement of nucleotide across a membrane.
Identifier: GO:1901679
Synonyms: nucleotide membrane transport
Parent terms: is a nucleotide transport; is a transmembrane transport
Child terms with annotated genes: FAD transmembrane transport (1); NAD transmembrane transport (1); mitochondrial ADP transmembrane transport (1); 5'-adenylyl sulfate transmembrane transport (1); 3'-phospho-5'-adenylyl sulfate transmembrane transport (1); guanine nucleotide transmembrane transport (1); pyrimidine nucleotide import into mitochondrion (1); mitochondrial ATP transmembrane transport (2)
Aspect: biological process
Evidence codes: IEA electronic annotation

Genes annotated directly (1):
- SPOM_SPBC12D12.05C (calcium-binding subfamily carrier protein): involved in, IEA

Further genes annotated to more specific terms (6):
anc1, flx1, ggc1, mrx21, rim2, yea6
